Organism: Pseudomonas aeruginosa PAO1
Source: Gene Ontology annotations
Aspect: biological process
Evidence codes: IBA biological aspect of ancestor

Genes annotated directly (2):
- nuh (nonspecific ribonucleoside hydrolase): involved in, IBA
- PA2499 (deaminase): involved in, IBA

GO term: purine nucleoside catabolic process
The chemical reactions and pathways resulting in the breakdown of purine nucleoside, one of a family of organic molecules consisting of a purine base covalently bonded to a sugar ribose (a ribonucleoside) or deoxyribose (a deoxyribonucleoside).
Identifier: GO:0006152
Synonyms: purine nucleoside breakdown; purine nucleoside catabolism; purine nucleoside degradation
Parent terms: is a nucleoside catabolic process; is a purine nucleoside metabolic process; is a purine-containing compound catabolic process
